# regulation of branch elongation involved in ureteric bud branching (GO:0072095)

Organism: Homo sapiens
Source: miEAA, GO Annotations indirect mature

microRNAs (181):
hsa-miR-3606-3p, hsa-miR-4301, hsa-miR-612, hsa-miR-514a-3p, hsa-miR-146a-3p, hsa-miR-149-5p, hsa-miR-4252, hsa-miR-548ay-5p, hsa-miR-548w, hsa-miR-4653-5p, hsa-miR-324-3p, hsa-miR-513a-3p, hsa-miR-548ac, hsa-miR-101-3p, hsa-miR-548b-5p, hsa-miR-320a-3p, hsa-miR-548aa, hsa-miR-548h-5p, hsa-miR-623, hsa-miR-4794, hsa-miR-548z, hsa-miR-4732-3p, hsa-miR-548c-3p, hsa-miR-6832-3p, hsa-miR-4482-3p,
hsa-miR-885-5p, hsa-miR-2682-3p, hsa-miR-4641, hsa-miR-511-5p, hsa-miR-4766-5p, hsa-miR-4279, hsa-miR-629-5p, hsa-miR-6869-5p, hsa-miR-1227-3p, hsa-miR-1279, hsa-miR-513c-3p, hsa-miR-548ap-3p, hsa-miR-548d-3p, hsa-miR-6787-3p, hsa-miR-1285-3p, hsa-miR-30d-5p, hsa-miR-661, hsa-miR-6734-3p, hsa-miR-548t-3p, hsa-miR-501-5p, hsa-miR-7110-3p, hsa-miR-548o-5p, hsa-miR-548au-5p, hsa-miR-548ad-5p, hsa-miR-4677-5p,
hsa-miR-3940-5p, hsa-miR-192-3p, hsa-miR-188-3p, hsa-miR-3156-3p, hsa-miR-6504-3p, hsa-miR-3942-3p, hsa-miR-548h-3p, hsa-miR-30c-5p, hsa-miR-301b-5p, hsa-miR-548az-5p, hsa-miR-4673, hsa-miR-548aq-3p, hsa-miR-6740-3p, hsa-miR-6514-5p, hsa-miR-192-5p, hsa-miR-185-5p, hsa-miR-4653-3p, hsa-miR-548ab, hsa-miR-664a-5p, hsa-miR-3613-3p, hsa-miR-3921, hsa-miR-514b-3p, hsa-miR-3129-3p, hsa-miR-124-3p, hsa-miR-345-3p,
hsa-miR-670-5p, hsa-miR-548t-5p, hsa-miR-5006-3p, hsa-miR-548a-5p, hsa-miR-122b-5p, hsa-miR-196a-3p, hsa-miR-4724-5p, hsa-miR-130b-3p, hsa-miR-432-3p, hsa-miR-4695-3p, hsa-miR-6839-3p, hsa-miR-548am-3p, hsa-miR-3152-5p, hsa-miR-33b-5p, hsa-miR-548aq-5p, hsa-miR-6512-3p, hsa-miR-3187-5p, hsa-miR-6740-5p, hsa-miR-4319, hsa-miR-30b-5p, hsa-miR-215-5p, hsa-miR-129-5p, hsa-miR-20a-3p, hsa-miR-125a-5p, hsa-miR-4670-3p,
hsa-miR-548ak, hsa-miR-3912-5p, hsa-miR-5586-3p, hsa-miR-6817-3p, hsa-miR-203a-3p, hsa-miR-30e-5p, hsa-miR-766-3p, hsa-miR-7156-5p, hsa-miR-301a-5p, hsa-miR-559, hsa-miR-365a-3p, hsa-miR-6781-3p, hsa-miR-193b-3p, hsa-miR-548d-5p, hsa-miR-125b-5p, hsa-miR-204-5p, hsa-miR-548y, hsa-miR-4460, hsa-miR-6860, hsa-miR-4273, hsa-miR-6720-5p, hsa-miR-198, hsa-miR-3151-3p, hsa-miR-365b-3p, hsa-miR-548j-5p,
hsa-miR-496, hsa-miR-6849-5p, hsa-miR-4446-5p, hsa-miR-30a-5p, hsa-miR-548ah-3p, hsa-miR-656-5p, hsa-miR-5189-5p, hsa-miR-4645-5p, hsa-miR-548aj-3p, hsa-miR-6873-3p, hsa-miR-548i, hsa-miR-605-5p, hsa-miR-500b-5p, hsa-miR-548ae-3p, hsa-miR-144-3p, hsa-miR-6739-3p, hsa-miR-153-3p, hsa-miR-7159-3p, hsa-miR-580-5p, hsa-miR-4668-3p, hsa-miR-3667-3p, hsa-miR-26b-5p, hsa-miR-548bb-3p, hsa-miR-548c-5p, hsa-miR-7849-3p,
hsa-miR-4423-5p, hsa-miR-548bb-5p, hsa-miR-6728-3p, hsa-miR-4727-3p, hsa-miR-3681-5p, hsa-miR-3064-5p, hsa-miR-548as-5p, hsa-miR-548ap-5p, hsa-miR-548ae-5p, hsa-miR-33a-5p, hsa-miR-7703, hsa-miR-362-5p, hsa-miR-548x-3p, hsa-miR-6836-3p, hsa-miR-4755-5p, hsa-miR-2117, hsa-miR-4793-3p, hsa-miR-4507, hsa-miR-548am-5p, hsa-miR-548j-3p, hsa-miR-410-3p, hsa-miR-548n, hsa-miR-6771-3p, hsa-miR-548ar-5p, hsa-miR-5583-5p,
hsa-miR-6504-5p, hsa-miR-939-3p, hsa-miR-19b-3p, hsa-miR-508-5p, hsa-miR-6849-3p, hsa-miR-582-5p
